# glycogen storage disease Ic

Organism: Mus musculus
Source: Alliance of Genome Resources disease annotations
Evidence codes: IEA electronic annotation

A glycogen storage disease I that has material basis in homozygous or compound heterozygous mutation in the G6PT1 gene (SLC37A4), which encodes glucose-6-phosphate translocase, on chromosome 11q23. G6PT1 is also the site of the defect in glycogen storage disease Ib.

Associated genes (1):
- Slc37a4 (solute carrier family 37 (glucose-6-phosphate transporter), member 4): implicated via orthology, IEA based on SLC37A4 (Hsa)

Identifier: DOID:0081331
Synonyms: GSD1C; GSD IC
Parent terms: is a autosomal recessive disease; is a glycogen storage disease I
